# Dravet syndrome

Organism: Homo sapiens
Source: Harmonizome dataset WikiPathways Pathways 2024
Set type: pathway
Association: protein-pathway associations from curated pathways
Measurement: association by literature curation

An epilepsy that is characterized by frequent febrile seizures with onset before 1 year. (Human Disease Ontology, DOID_0060171)

Genes (28):
CAMK2A PRR5 MTOR MAPK11 CHD2 PRKCA RICTOR SCN1A MLST8 PIK3CA SCN8A HCN1 AKT1 SCN2B NFKB1 SCN2A PRR5L TNF FGF13 SCN1B PCDH19 STXBP1 KCNA2 MAPKAP1 SCN3B
SCN4B SCN3A CALM1

Link: https://www.wikipathways.org/pathways/WP5200.html
